# Fibroblasts, Synovium

Organism: Homo sapiens
Source: singleCellBase
Tissue: Synovium

Markers, PMID 32499639 (1):
PRG4

Markers, PMID 32499639 (1):
- THY1 (Thy-1 cell surface antigen)

Markers, PMID 32601335 (1):
PDPN

Subtypes: Lining fibroblasts; Sublining fibroblasts; Synovial fibroblasts
Papers: Notch signalling drives synovial fibroblast identity and arthritis pathology | Distinct synovial tissue macrophage subsets regulate inflammation and remission in rheumatoid arthritis
